Organism: Homo sapiens
Source: Enrichr library GeDiPNet 2023
Set type: genes associated with a disease
Resource: http://gedipnet.bicnirrh.res.in/

Genes (29):
- ECHS1 (enoyl-CoA hydratase, short chain 1)
- COX15 (cytochrome c oxidase assembly factor COX15)
- LIPT2 (lipoyl(octanoyl) transferase 2)
- NDUFS3 (NADH:ubiquinone oxidoreductase core subunit S3)
- MECP2 (methyl-CpG binding protein 2)
- PCCB (propionyl-CoA carboxylase subunit beta)
- TRAPPC12 (trafficking protein particle complex subunit 12)
- PCCA (propionyl-CoA carboxylase subunit alpha)
- KYNU (kynureninase)
- ACY1 (aminoacylase 1)
- TPK1 (thiamin pyrophosphokinase 1)
- MFF (mitochondrial fission factor)
- DNM1L (dynamin 1L)
- SURF1 (SURF1 cytochrome c oxidase assembly factor)
- COG8 (component of oligomeric golgi complex 8)
- SLC25A15 (solute carrier family 25 member 15)
- NAXE (NAD(P)HX epimerase)
- UNC80 (unc-80 subunit of NALCN channel complex)
- RANBP2 (RAN binding protein 2)
- SLC22A5 (solute carrier family 22 member 5)
- TACO1 (translational activator of cytochrome c oxidase I)
- COX10 (cytochrome c oxidase assembly factor heme A:farnesyltransferase COX10)
- PNPT1 (polyribonucleotide nucleotidyltransferase 1)
- SDHA (succinate dehydrogenase complex flavoprotein subunit A)
- YARS2 (tyrosyl-tRNA synthetase 2)
- DYM (dymeclin)
- NDUFS4 (NADH:ubiquinone oxidoreductase subunit S4)
- BCS1L (BCS1 ubiquinol-cytochrome c reductase complex chaperone)
- PSAP (prosaposin)

Gene list: Encephalopathy
